pbx1
Homo sapiens, Harmonizome dataset GeneRIF Biological Term Annotations

pre-B-cell leukemia homeobox 1. This gene encodes a nuclear protein that belongs to the PBX homeobox family of transcriptional factors. Studies in mice suggest that this gene may be involved in the regulation of osteogenesis, and required for skeletal patterning and programming. A chromosomal translocation, t(1;19) involving this gene and TCF3/E2A gene, is associated with pre-B-cell acute lymphoblastic leukemia. The resulting fusion protein, in which the DNA binding domain of E2A is replaced by the DNA binding domain of this protein, transforms cells by constitutively activating transcription of genes regulated by the PBX protein family. Alternatively spliced transcript variants encoding different isoforms have been found for this gene. [provided by RefSeq, Mar 2011] (NCBI Entrez Gene Database, 5087)

Set type: biological term
Association: gene-biological term associations from literature-supported statements describing functions of genes
Measurement: association by literature curation

Genes (27):
- PKNOX1 (PBX/knotted 1 homeobox 1)
- MEIS2 (Meis homeobox 2)
- CDX2 (caudal type homeobox 2)
- MEOX1 (mesenchyme homeobox 1)
- HOXA1 (homeobox A1)
- MECOM (MDS1 and EVI1 complex locus)
- CFTR (CF transmembrane conductance regulator)
- ZBTB16 (zinc finger and BTB domain containing 16)
- HNF1A (HNF1 homeobox A)
- FOXC1 (forkhead box C1)
- KLF4 (KLF transcription factor 4)
- NANOG (Nanog homeobox)
- PAX6 (paired box 6)
- NOTCH3 (notch receptor 3)
- IL10 (interleukin 10)
- NR0B1 (nuclear receptor subfamily 0 group B member 1)
- NR5A1 (nuclear receptor subfamily 5 group A member 1)
- HOXD9 (homeobox D9)
- PBX1 (PBX homeobox 1)
- CITED2 (Cbp/p300 interacting transactivator with ED-rich tail 2)
- HOXA9 (homeobox A9)
- HOXC8 (homeobox C8)
- NPY (neuropeptide Y)
- SOX3 (SRY-box transcription factor 3)
- ESR1 (estrogen receptor 1)
- VCP (valosin containing protein)
- MEIS1 (Meis homeobox 1)
